Organism: Rattus norvegicus
Source: miEAA, Cellular miRNAome Highly expressed mature

microRNAs (11):
- rno-miR-31a-5p
- rno-miR-92a-3p
- rno-miR-27a-3p
- rno-miR-21-5p
- rno-miR-205
- rno-miR-22-3p
- rno-let-7c-5p
- rno-miR-99b-5p
- rno-let-7f-5p
- rno-miR-148a-3p
- rno-miR-100-5p

microRNA set: Highly expressed in Esophagus epithelial cell
